Organism: Saccharomyces cerevisiae S288C
Source: Gene Ontology annotations
Aspect: biological process
Evidence codes: IEA electronic annotation; IMP mutant phenotype

Genes annotated directly (2):
- POR1 (porin POR1): involved in, IMP PMID:19056337; IEA
- POR2 (putative porin POR2): involved in, IMP PMID:19056337; IEA

GO term: DNA transport
The directed movement of RNA, deoxyribonucleic acid, into, out of or within a cell, or between cells, by means of some agent such as a transporter or pore.
Identifier: GO:0051027
Parent terms: is a nucleic acid transport
